# mmu-miR-493-5p

Organism: Mus musculus
Source: DIANA-TarBase v9

Targets supported by HITS-CLIP (3):
Socs1, Cemip, Notch1
